Disease: nephrotic syndrome type 1
Species: Xenopus tropicalis
Database: Alliance of Genome Resources disease annotations
Description: A familial nephrotic syndrome characterized by prenatal onset of massive proteinuria followed by steroid resistant renal disease that has material basis in homozygous or compound heterozygous mutation in the NPHS1 gene on chromosome 19q13.
Identifier: DOID:0080390
Synonyms: congenital nephrosis 1, Finnish type; Congenital nephrotic syndrome 1; Congenital nephrotic syndrome, Finnish type; Finnish congenital nephrosis; Finnish congenital nephrotic syndrome; idiopathic nephrotic syndrome
Parent terms: is a autosomal recessive disease; is a familial nephrotic syndrome
Evidence codes: IEA electronic annotation

Associated genes (1):
- nphs1 (NPHS1 nephrin): implicated via orthology, IEA based on NPHS1 (Hsa), hbs (Dme), nphs1 (Dre), sns (Dme)
